endocardial cushion to mesenchymal transition involved in heart valve formation
Bos taurus, Gene Ontology annotations

A transition where an endocardial cushion cell loses apical/basolateral polarity, severs intercellular adhesive junctions, degrades basement membrane components and becomes a migratory mesenchymal cell that will contribute to the formation of a cardiac valve.

Identifier: GO:0003199
Synonyms: endocardial cushion to mesenchymal transition involved in valve formation
Parent terms: is a endocardial cushion to mesenchymal transition; part of heart valve formation
Aspect: biological process
Evidence codes: IEA electronic annotation

Genes annotated directly (1):
- EFNA1 (ephrin A1): involved in, IEA
